# PIK3C2B (phosphatidylinositol-4-phosphate 3-kinase catalytic subunit type 2 beta)

Organism: Homo sapiens
Source: KEA3, ARCHS4.coexp library
Content: genes co-expressed with the kinase across public RNA-seq samples

Co-expressed genes (300):
ACACA, ACVRL1, ADCY6, AFDN, AFF1, AGAP1, AMER1, ANAPC2, ANO9, ARHGAP32, ARHGAP35, ARHGEF16, ARHGEF34P, ARHGEF5, ARID1A, ARID1B, ASS1, ATN1, ATP2A2, ATP2A3, ATP8B1, ATP9A, ATXN2L, B3GNT3, BAZ2A,
BCL7A, BCL9L, BICDL2, BLTP2, BRD9, CACNA1H, CAMSAP3, CAPN15, CARMIL2, CASKIN2, CASZ1, CD19, CD22, CD79A, CD79B, CDC42BPB, CDC42BPG, CDH1, CDH17, CDH22, CDH5, CELSR2, CES2, CES3, CGN,
CHD3, CHD4, CIITA, CLASP1, CLCA1, CLIC5, CLUH, CNNM4, CNOT1, CNOT12, CPS1, CR2, CREBBP, CRTC3, CTNND1, DAB2IP, DCHS1, DDR1, DDX17, DENND11, DGKD, DLG5, DNM2, DOCK6, DOCK9,
DTX4, DYNLL2, EEIG1, EHMT1, ELMO3, ENGASE, EP300, EP400, EPPK1, EPS8L3, ERBB3, ESRP2, ESRRA, EVPL, FAM53B, FAM90A10, FAM90A21P, FBRSL1, FCRL1, FER1L4, FOXK1, FOXO4, GATAD2B, GCN1, GIGYF1,
GNA11, GPA33, GPR156, GRHL2, GSE1, GSK3B, GTF2I, HCFC1, HECTD4, HERC2, HID1, HIP1R, HOXA13, HUWE1, IGHV1OR16-3, IGSF3, INF2, INPPL1, INTS1, INTS3, ITPR3, JAG2, JUP, KDM3B, KDM5C,
KIAA1671, KIF1C, KIF21B, KLF13, KLF5, KMT2B, KMT2D, KRT20, LAMA1, LAMA5, LARP1, LENG8, LGALS4, LIFR, LRP5, MAPK8IP3, MARK2, MAST2, MED13L, MEF2D, MESTP2, MICAL3, MINK1, MISP, MKNK2,
MLLT6, MLXIP, MMRN2, MPRIP, MROH1, MS4A1, MSI2, MST1R, MTCL2, MUC13, MYH14, MYO15B, MYO18A, MYPN, N4BP3, NCOA3, NCOR2, NEO1, NEURL1B, NEURL4, NHSL3, NIBAN3, NOP9, NOTCH3, NPR1,
NR2C2, NSD1, NUMA1, NUP210, OBSCN, OGDH, OR51M1, OSBPL7, OTOP3, P2RX5, PABPC1P13, PACS2, PATZ1, PAX5, PCDH1, PCNX3, PHF2, PHGR1, PIEZO1, PKD1P1, PKDCC, PKP3, PLCD3, PLCG1, PLEKHA6,
PLEKHA7, PLEKHG1, PLXNB1, POF1B, POGZ, PPP1R15B, PPP1R16B, PROB1, PROM2, PRR12, PRR15L, PRRC2A, PRRC2B, PSG11, PSG3, PSG6, PTPRB, PTPRF, PTPRS, RAI1, RALGAPA2, RAPGEF1, RAPGEFL1, RASIP1, RD3,
REPIN1, RERE, RHOBTB2, RHOV, RPRD2, RPTOR, SACK1H, SBF1, SCRIB, SEC16A, SEMA3B, SEMA4C, SEMA6C, SETD1B, SETD5, SFPQ, SGSM2, SH2B1, SH3GLB2, SHROOM3, SIK1, SIPA1L3, SLC25A6, SLC35E2B, SLC9A2,
SLC9A3, SMARCC2, SMG1, SOX13, SP1, SPEG, SPTAN1, SPTBN1, SRCAP, SREBF1, SREBF2, SRRM2, ST14, SYMPK, SYNGAP1, SYNPO, SYT7, TAAR9, TACC2, TAOK2, TCF20, TET3, TFAP2A, TJP3, TLE3,
TMEM184A, TMEM63A, TNPO2, TNRC18, TRAF4, TRAK1, TRIM31, TRRAP, TSC2, TSPAN18, TSPAN8, UBR5, ULK1, USP22, VAV2, VPS13D, WASH5P, WNK1, WNK2, ZBTB7B, ZMIZ1, ZMIZ2, ZNF609, ZNF664, ZZEF1
